# negative regulation of integrin-mediated signaling pathway

Organism: Homo sapiens
Source: Gene Ontology annotations
Aspect: biological process
Evidence codes: IDA direct assay; IEA electronic annotation; IMP mutant phenotype; ISS sequence or structural similarity

Any process that stops, prevents or reduces the frequency, rate or extent of integrin-mediated signaling pathway.

Genes annotated directly (4):
- SLC2A10 (solute carrier family 2 member 10): acts upstream of, IMP PMID:26376865
- SERPINE1 (serpin family E member 1): involved in, IDA (part of negative regulation of cell adhesion mediated by integrin; part of negative regulation of smooth muscle cell migration) PMID:8837777
- MIR92B (microRNA 92b): acts upstream of, IDA (part of negative regulation of cell migration) PMID:26934001
- PHACTR4 (phosphatase and actin regulator 4): involved in, ISS; IEA

Identifier: GO:2001045
Synonyms: negative regulation of integrin-mediated signalling pathway
Parent terms: is a negative regulation of signal transduction; is a regulation of integrin-mediated signaling pathway
Regulates: negatively regulates integrin-mediated signaling pathway
